endocardial cushion formation
Danio rerio, Gene Ontology annotations

The developmental process pertaining to the initial formation of an endocardial cushion. The endocardial cushion is a specialized region of mesenchymal cells that will give rise to the heart septa and valves.

Identifier: GO:0003272
Parent terms: is a anatomical structure formation involved in morphogenesis; part of endocardial cushion morphogenesis
Aspect: biological process
Evidence codes: IMP mutant phenotype

Genes annotated directly (2):
- prkd2 (protein kinase D2): acts upstream of or within, IMP PMID:21730303
- mmd (monocyte to macrophage differentiation-associated): acts upstream of or within, IMP PMID:22814753
